Transcription factor: ZNF366 (zinc finger protein 366)
Species: Homo sapiens
Database: ChEA3 tissue library, brain
Content: genes co-expressed with the factor in samples of this tissue

Co-expressed genes (300):
SLC51A, CSF2RA, CTC-340A15.1, API5P1, MCEE, NDUFS6, BARX2, RP11-27I1.4, TRAV16, RPS7P13, PLK3, SEPTIN14P4, GATC, AC004453.8, RPL36, DNASE1, RPL36AP43, RPL12P33, H3C12, FAM110A, H4C3, TMA7, GAPDHP72, NME2, CTB-63M22.1,
RP11-691N7.6, ZNF90, IGSF6, RGSL1, EIF5AL1, AC018738.2, RP11-197B12.1, RP11-436M15.1, TYMS, MSRB2, AC136352.3, POLR3K, RPS7, RP5-1014O16.10, KSR1P1, LINC03052, RPS12P5, RP13-77O11.11, AC005794.1, IGHV1-68, AZU1P1, CH17-212P11.6, RP11-275O4.4, IGHVIII-26-1, CH17-184J24.3,
CH17-184J24.4, CH17-220P3.1, CH17-220P3.2, CH17-220P3.3, RP13-60P5.2, IGHVIII-67-2, RP11-413N13.1, AC007322.5, RP11-313I2.8, AC010518.3, MTND1P1, AC009121.1, RP11-564H18.1, ELOCP12, ELOCP6, IGHJ1P, AC005042.1, AC006499.9, AC008622.1, AC010518.2, AC011380.1, AC012363.1, AC016734.1, AC022210.1, AC026449.1,
AC055866.1, AC063956.1, AC063956.2, AC069499.1, AC073130.2, AC098784.1, AC104581.1, AC105009.1, AL135842.1, AL138751.1, AL158839.1, AL162426.1, AL356135.1, AP001888.1, CH17-184J24.5, CR759815.1, CR847794.1, CT476828.15, CT476828.7, CT476828.8, GU182339.12, GU182339.6, GU182343.5, GU182347.12, GU182352.6,
GU182354.3, GU182354.5, GU182358.3, IGHD1-1, IGHD1-14, IGHD1-20, IGHD1-26, IGHD1-7, IGHD1OR15-1A, IGHD1OR15-1B, IGHD2-15, IGHD2-2, IGHD2-21, IGHD2-8, IGHD3-16, IGHD3-22, IGHD3-3, IGHD3-9, IGHD4-11, IGHD4-17, IGHD4-23, IGHD4-4, IGHD4OR15-4A, IGHD4OR15-4B, IGHD5-12,
IGHD5-18, IGHD5-24, IGHD5-5, IGHD5OR15-5A, IGHD5OR15-5B, IGHD6-13, IGHD6-19, IGHD6-25, IGHD6-6, IGHD7-27, IGHVIII-22-2, MICG, NMTRS-TGA3-1, RP1-66C13.2, RP11-145M9.2, RP11-157B13.10, RP11-324E6.8, RP11-467N20.8, RP4-655C5.7, RP6-166C19.18, RP6-166C19.23, TEX28P1, TEX28P2, TRBD1, TRDD1,
TRDD2, TRDD3, USP9YP24, VN1R105P, WI2-1043J20.1, XXBAC-BCX105G6.11, ZNF736P12Y, GU182353.5, GU182355.5, IGLV3-30, IGHJ3P, IGHD2OR15-2A, IGHD2OR15-2B, AL049872.1, GU182360.3, RP5-1021I20.7, RP11-586K12.7, CTD-3216D2.4, RP11-1437A8.2, REXO1L9P, KRT18P53, RP11-395E19.5, AC018902.1, RP11-1396O13.14, TRBJ2-1,
RP11-443C10.3, TSPY16P, RP11-453N3.7, TSPY18P, TSPY19P, TSPY21P, RP11-434J24.3, RP11-468N14.3, RP11-758I14.2, IGKV2-36, IGHVII-67-1, ELOCP35, LCE3B, RP11-651H2.1, RP11-408E5.8, RP11-448N11.3, IGLJ4, IGHV1OR16-2, KRTAP9-10P, RP11-429G17.2, RP11-163I18.2, IGHV1-14, MTND2P3, RP6-166C19.17, RP6-166C19.20,
RP11-552E4.4, RP11-468N14.4, IGHV3-65, RP11-736K12.1, RP11-75A5.1, RP11-467N20.11, LL22NC03-102D1.16, IGHJ2P, HSFY7P, HSFY8P, IGHVIII-67-3, RP11-790L1.3, RP11-473E1.1, RP11-390C19.1, AC078974.2, ZYXP1, RP11-147B8.3, RP4-655L22.5, RP11-373F14.1, HSFY6P, RP4-608O15.3, IGKV2-4, SPRR2C, MTND3P24, IGHD3-10,
CTD-2526L21.2, RP11-56L13.6, IGKV2-18, RP5-964H19.4, RFPL4AP7, RP11-726G23.6, RP11-378N18.1, RP11-417P24.1, TUBBP11, IGKV7-3, IGHVII-65-1, IGHV3-50, RP11-27G13.5, GS1-388B5.8, OR8I4P, KRTAP9-11P, IGKV2D-36, RP1-300I2.3, RP11-373F14.2, RP11-492L8.1, RP1-43O17.2, CDY2B, RP11-432M8.4, RAB9AP1, RAB9AP3,
CTD-2054H24.1, RP11-485B17.3, RP11-790I12.4, ZNF736P2Y, IGKV3D-31, RP11-726G23.3, ZNF736P4Y, RPL37P21, GU182338.2, RP11-32B5.4, RP3-433G13.1, AC010655.1, RP5-1193P9.2, HPRT1P3, CT47A6, GU182357.5, AC006335.10, ELOCP13, USP9YP16, RP13-77O11.12, MTND3P20, AC007967.2, DUX4L1, DUX4L2, DUX4L3,
DUX4L5, DUX4L6, RP11-303G3.10, RP5-1004I9.2, RP11-468N14.8, RP1-249C1.1, DASS-397D15.5, IGHV7-27, CH17-60O17.6, IGLV3-17, USP9YP23, IGHD3OR15-3A, IGHD3OR15-3B, RPL7AP13, RP3-380C13.2, PLCE1P1, TAAR7P, IGHV1OR16-4, IGKV3-31, AF196972.10, CTHRC1P1, RP1-91N13.1, OR7G15P, DAZ3, AC137675.1
